# Thiamine iModulon

Organism: Escherichia coli K-12 MG1655
Source: iModulonDB, dataset precise278
Method: independent component analysis of an RNA expression compendium
Expression variance explained: 0.00%

Member genes:
- thiQ (b0066): thiamine ABC transporter ATP binding subunit [Inorganic ion transport and metabolism]
- thiP (b0067): thiamine ABC transporter membrane subunit [Inorganic ion transport and metabolism]
- thiB (b0068): thiamine ABC transporter periplasmic binding protein [Inorganic ion transport and metabolism]
- thiD (b2103): bifunctional hydroxymethylpyrimidine kinase/phosphomethylpyrimidine kinase [Coenzyme transport and metabolism]
- thiM (b2104): hydroxyethylthiazole kinase [Nucleotide transport and metabolism]
- thiH (b3990): 2-iminoacetate synthase [Coenzyme transport and metabolism]
- thiG (b3991): 1-deoxy-D-xylulose 5-phosphate:thiol sulfurtransferase [Coenzyme transport and metabolism]
- thiF (b3992): ThiS adenylyltransferase [Coenzyme transport and metabolism]
- thiE (b3993): thiamine phosphate synthase [Coenzyme transport and metabolism]
- thiC (b3994): phosphomethylpyrimidine synthase [Coenzyme transport and metabolism]
- thiS (b4407): sulfur carrier protein ThiS [Coenzyme transport and metabolism]

Regulator: Thiamine diphosphate
Function: Thiamine biosynthesis
Category: Miscellaneous Metabolism
Overlap with the known regulon: precision 100%, recall 100%
